# beta-catenin-TCF complex

Organism: Homo sapiens
Source: miEAA, miRPathDB GO Cellular component mature

microRNAs (7):
- hsa-miR-452-5p
- hsa-miR-34c-3p
- hsa-miR-6856-5p
- hsa-miR-6758-5p
- hsa-miR-101-3p
- hsa-miR-7108-5p
- hsa-miR-193b-3p
